Compound: PD229537
Species: Homo sapiens
Database: Probes & Drugs

Targets (6):
- CYP1A2 (cytochrome P450 family 1 subfamily A member 2): biochemical pActivity 5.1
- CYP2C19 (cytochrome P450 family 2 subfamily C member 19): biochemical pActivity 5.1
- CYP3A4 (cytochrome P450 family 3 subfamily A member 4): biochemical pActivity 5.4
- GAA (alpha glucosidase): biochemical pActivity 4.7
- RORC (RAR related orphan receptor C): biochemical pActivity 6.5
- SMN1 (survival of motor neuron 1, telomeric): biochemical pActivity 8.49
